# nuclear lamina

Organism: Homo sapiens
Source: Harmonizome dataset COMPARTMENTS Curated Protein Localization Evidence Scores
Set type: cellular component
Association: protein-cellular component associations by integrating evidence from manual literature curation
Measurement: association by literature curation

The fibrous, electron-dense layer lying on the nucleoplasmic side of the inner membrane of a cell nucleus, composed of lamin filaments. The polypeptides of the lamina are thought to be concerned in the dissolution of the nuclear envelope and its re-formation during mitosis. The lamina is composed of lamin A and lamin C filaments cross-linked into an orthogonal lattice, which is attached via lamin B to the inner nuclear membrane through interactions with a lamin B receptor, an IFAP, in the membrane. (Gene Ontology, GO_0005652)

Genes (8):
LMNA, SUV39H1, HLCS, LMNB1, CASK, NARF, LMNB2, EIF6
